Raf1 (Raf1 proto-oncogene, serine/threonine kinase)
Mus musculus, TransmiR v3, ChIP-seq

Level 1: binding at a predicted promoter (19):
- mmu-mir-101c
- mmu-mir-1195
- mmu-mir-1198
- mmu-mir-12179
- mmu-mir-122
- mmu-mir-122b
- mmu-mir-1843a
- mmu-mir-326
- mmu-mir-3473b
- mmu-mir-3969
- mmu-mir-5046
- mmu-mir-6236
- mmu-mir-6927
- mmu-mir-6928
- mmu-mir-6998
- mmu-mir-7003
- mmu-mir-709
- mmu-mir-7648
- mmu-mir-7b

Level 2: binding at a promoter supported by high-throughput data (15):
mmu-mir-1894, mmu-mir-1949, mmu-mir-290a, mmu-mir-291a, mmu-mir-291b, mmu-mir-292a, mmu-mir-293, mmu-mir-294, mmu-mir-295, mmu-mir-3064, mmu-mir-3068, mmu-mir-30c-1, mmu-mir-30e, mmu-mir-7027, mmu-mir-7650
